Organism: Homo sapiens
Source: Human Phenotype Ontology gene annotations

Genes with this phenotype in their diseases (24):
- ARID2 (AT-rich interaction domain 2): Coffin-Siris syndrome 6 (OMIM:617808, 1/1)
- TRAPPC12 (trafficking protein particle complex subunit 12): early-onset progressive encephalopathy-hearing loss-pons hypoplasia-brain atrophy syndrome (OMIM:617669, 3/3)
- TBCK (TBC1 domain containing kinase): hypotonia, infantile, with psychomotor retardation and characteristic facies 3 (OMIM:616900, 5/5)
- COPB2 (coat protein complex I subunit beta 2): microcephaly 19, primary, autosomal recessive (OMIM:617800, 2/2)
- SPOUT1 (SPOUT domain containing methyltransferase 1): neurodevelopmental disorder with poor growth, seizures, and brain abnormalities (OMIM:621154, 5/5)
- MADD (MAP kinase activating death domain): deeah syndrome (OMIM:619004, 4/14); neurodevelopmental disorder with dysmorphic facies, impaired speech, and hypotonia (OMIM:619005, 1/6)
- LMNB2 (lamin B2): microcephaly 27, primary, autosomal dominant (OMIM:619180, 1/5)
- GRIK2 (glutamate ionotropic receptor kainate type subunit 2): neurodevelopmental disorder with impaired language and ataxia and with or without seizures (OMIM:619580, 1/11)
- PPP1R21 (protein phosphatase 1 regulatory subunit 21): neurodevelopmental disorder with hypotonia, facial dysmorphism, and brain abnormalities (OMIM:619383, 2/5)
- AHDC1 (AT-hook DNA binding motif containing 1): AHDC1-related intellectual disability - obstructive sleep apnea - mild dysmorphism syndrome (OMIM:615829, 1/7)
- MSL2 (MSL complex subunit 2): Karayol-Borroto-Haghshenas neurodevelopmental syndrome (OMIM:620985, 3/3)
- STAMBP (STAM binding protein): microcephaly-capillary malformation syndrome (OMIM:614261, 9/9)
- CILK1 (ciliogenesis associated kinase 1): Cranioectodermal dysplasia 6 (OMIM:621337, 4/5)
- TET3 (tet methylcytosine dioxygenase 3): Beck-Fahrner syndrome (OMIM:618798, 2/8)
- KDM2B (lysine demethylase 2B): neurodevelopmental disorder with congenital cardiac defects and variable renal and ocular abnormalities (OMIM:621474, 1/2)
- BICD2 (BICD cargo adaptor 2): spinal muscular atrophy, lower extremity-predominant, 2b, prenatal onset, autosomal dominant (OMIM:618291, 1/2)
- FDXR (ferredoxin reductase): multiple mitochondrial dysfunctions syndrome 9B (OMIM:620887, 1/1)
- LMNB1 (lamin B1): microcephaly 26, primary, autosomal dominant (OMIM:619179, 1/3)
- JKAMP (JNK1/MAPK8 associated membrane protein): neurodevelopmental disorder with seizures and impaired intellectual and language development (OMIM:621533, 1/13)
- TSEN15 (tRNA splicing endonuclease subunit 15): pontocerebellar hypoplasia, type 2F (OMIM:617026, 2/2)
- EXOSC2 (exosome component 2): retinitis pigmentosa-hearing loss-premature aging-short stature-facial dysmorphism syndrome (OMIM:617763, 1/3)
- KDM6B (lysine demethylase 6B): neurodevelopmental disorder with coarse facies and mild distal skeletal abnormalities (OMIM:618505, 2/2)
- NUP214 (nucleoporin 214): encephalopathy, acute, infection-induced, susceptibility to, 9 (OMIM:618426, 2/3)
- TMEM63B (transmembrane protein 63B): developmental and epileptic encephalopathy 118 (OMIM:621250, 5/5)

Phenotype: Extra-axial cerebrospinal fluid accumulation
An increased amount of cerebrospinal fluid (CSF) in the subarachnoid space.
Identifier: HP:0012510
Synonyms: Extra-axial CSF accumulation
Parent terms: is a Abnormal cerebrospinal fluid morphology
